polypeptide N-acetylgalactosaminyltransferase activity (GO:0004653)
Homo sapiens, miEAA, GO Annotations indirect mature

microRNAs (311):
hsa-miR-221-3p, hsa-miR-7-2-3p, hsa-miR-378a-5p, hsa-miR-3655, hsa-miR-143-3p, hsa-miR-3973, hsa-miR-5700, hsa-miR-942-5p, hsa-miR-6836-3p, hsa-miR-3652, hsa-miR-5089-5p, hsa-miR-16-5p, hsa-miR-129-5p, hsa-miR-223-5p, hsa-miR-627-3p, hsa-miR-519e-3p, hsa-miR-7151-5p, hsa-miR-302c-3p, hsa-miR-340-5p, hsa-miR-32-5p, hsa-miR-3198, hsa-miR-887-5p, hsa-miR-642b-3p, hsa-miR-454-3p, hsa-miR-6752-5p,
hsa-miR-4465, hsa-miR-6500-3p, hsa-miR-3913-5p, hsa-miR-6715b-5p, hsa-miR-124-3p, hsa-miR-4323, hsa-miR-33b-3p, hsa-miR-6792-5p, hsa-miR-1256, hsa-miR-141-5p, hsa-miR-552-5p, hsa-miR-496, hsa-miR-651-3p, hsa-miR-591, hsa-miR-1271-3p, hsa-miR-4534, hsa-miR-188-5p, hsa-miR-526b-5p, hsa-miR-8082, hsa-miR-3122, hsa-miR-8087, hsa-let-7b-5p, hsa-miR-130a-3p, hsa-miR-520b-3p, hsa-miR-7975,
hsa-miR-34a-5p, hsa-miR-122-5p, hsa-miR-7159-3p, hsa-miR-3145-5p, hsa-miR-92b-3p, hsa-miR-637, hsa-miR-4801, hsa-miR-211-5p, hsa-miR-670-5p, hsa-miR-4743-3p, hsa-miR-372-3p, hsa-miR-6781-3p, hsa-miR-30d-3p, hsa-miR-3714, hsa-miR-3611, hsa-miR-98-5p, hsa-miR-3620-3p, hsa-miR-125b-5p, hsa-miR-4722-3p, hsa-miR-4257, hsa-miR-363-5p, hsa-miR-4804-3p, hsa-miR-6804-5p, hsa-miR-561-3p, hsa-miR-6812-3p,
hsa-miR-192-5p, hsa-miR-374a-5p, hsa-miR-498-5p, hsa-miR-4309, hsa-miR-550a-5p, hsa-miR-4477b, hsa-miR-497-5p, hsa-miR-2115-3p, hsa-miR-4279, hsa-miR-1226-3p, hsa-miR-3127-5p, hsa-miR-30d-5p, hsa-miR-7152-5p, hsa-miR-548c-3p, hsa-miR-20b-3p, hsa-miR-6727-3p, hsa-miR-520e-3p, hsa-miR-4324, hsa-miR-759, hsa-miR-6829-3p, hsa-miR-450b-3p, hsa-miR-6813-3p, hsa-miR-30a-5p, hsa-miR-578, hsa-miR-92a-3p,
hsa-miR-4755-5p, hsa-miR-4482-3p, hsa-miR-4653-3p, hsa-miR-6747-3p, hsa-miR-7-5p, hsa-miR-515-3p, hsa-miR-140-5p, hsa-miR-1237-3p, hsa-miR-4731-5p, hsa-miR-6832-3p, hsa-miR-5186, hsa-miR-130b-3p, hsa-miR-6778-3p, hsa-miR-6751-5p, hsa-miR-6513-3p, hsa-miR-424-5p, hsa-miR-6892-3p, hsa-miR-6756-3p, hsa-miR-367-3p, hsa-miR-373-3p, hsa-miR-5688, hsa-miR-27b-3p, hsa-miR-15b-5p, hsa-miR-603, hsa-miR-4800-5p,
hsa-miR-3137, hsa-miR-512-3p, hsa-miR-4295, hsa-miR-4668-3p, hsa-miR-365a-3p, hsa-miR-577, hsa-miR-204-5p, hsa-miR-195-5p, hsa-miR-1197, hsa-miR-5585-3p, hsa-miR-224-5p, hsa-miR-5009-3p, hsa-miR-5699-5p, hsa-miR-5690, hsa-miR-520c-3p, hsa-miR-374b-5p, hsa-miR-4770, hsa-miR-2276-5p, hsa-miR-222-3p, hsa-miR-5692a, hsa-miR-6769a-3p, hsa-miR-450a-1-3p, hsa-miR-6835-5p, hsa-miR-7151-3p, hsa-miR-4710,
hsa-miR-4704-3p, hsa-miR-6499-3p, hsa-miR-550a-3-5p, hsa-miR-6513-5p, hsa-miR-6844, hsa-miR-1297, hsa-miR-126-5p, hsa-miR-214-3p, hsa-miR-4652-3p, hsa-miR-548k, hsa-miR-676-5p, hsa-miR-5591-3p, hsa-miR-7977, hsa-miR-519c-3p, hsa-miR-4666a-5p, hsa-miR-638, hsa-miR-329-3p, hsa-miR-520a-3p, hsa-miR-26a-5p, hsa-miR-3135b, hsa-miR-3666, hsa-miR-30c-5p, hsa-miR-367-5p, hsa-miR-4473, hsa-miR-548av-5p,
hsa-miR-506-3p, hsa-miR-2113, hsa-miR-216b-3p, hsa-miR-6884-5p, hsa-miR-2682-3p, hsa-miR-769-3p, hsa-miR-501-5p, hsa-miR-3127-3p, hsa-miR-365b-3p, hsa-miR-5698, hsa-miR-3183, hsa-miR-548v, hsa-miR-3074-5p, hsa-miR-34c-5p, hsa-miR-6514-3p, hsa-miR-6811-3p, hsa-miR-17-3p, hsa-miR-8071, hsa-miR-4713-3p, hsa-miR-944, hsa-miR-1200, hsa-miR-5589-5p, hsa-miR-302b-3p, hsa-miR-5004-5p, hsa-miR-4443,
hsa-miR-8054, hsa-miR-3659, hsa-miR-363-3p, hsa-miR-3922-5p, hsa-miR-520d-3p, hsa-miR-4325, hsa-miR-8064, hsa-miR-6838-5p, hsa-miR-4646-3p, hsa-miR-642a-5p, hsa-miR-650, hsa-miR-5190, hsa-miR-301b-3p, hsa-miR-4714-3p, hsa-miR-6842-5p, hsa-miR-214-5p, hsa-miR-125a-5p, hsa-miR-6769b-3p, hsa-miR-3686, hsa-miR-6504-3p, hsa-miR-7110-3p, hsa-miR-922, hsa-miR-215-5p, hsa-miR-192-3p, hsa-miR-7855-5p,
hsa-miR-4438, hsa-miR-5582-5p, hsa-miR-342-3p, hsa-miR-3977, hsa-miR-335-5p, hsa-miR-6515-5p, hsa-miR-6847-3p, hsa-miR-3910, hsa-miR-660-5p, hsa-miR-18b-3p, hsa-miR-4708-5p, hsa-miR-1909-5p, hsa-miR-378a-3p, hsa-miR-8485, hsa-miR-4723-3p, hsa-miR-544b, hsa-miR-219b-3p, hsa-miR-6823-5p, hsa-miR-642a-3p, hsa-miR-1250-3p, hsa-miR-519a-3p, hsa-miR-6745, hsa-miR-520f-3p, hsa-miR-362-3p, hsa-miR-4446-5p,
hsa-miR-130b-5p, hsa-miR-590-3p, hsa-miR-504-3p, hsa-miR-9-5p, hsa-miR-153-5p, hsa-miR-30e-5p, hsa-miR-4269, hsa-miR-7-1-3p, hsa-miR-6847-5p, hsa-miR-4282, hsa-miR-30b-5p, hsa-miR-744-3p, hsa-miR-4423-5p, hsa-miR-6728-5p, hsa-miR-323a-3p, hsa-miR-6514-5p, hsa-miR-495-3p, hsa-miR-187-5p, hsa-miR-6791-3p, hsa-miR-4430, hsa-miR-3200-3p, hsa-miR-3612, hsa-miR-6088, hsa-miR-636, hsa-miR-34b-3p,
hsa-miR-623, hsa-miR-26b-5p, hsa-miR-5006-3p, hsa-miR-4433b-5p, hsa-miR-432-5p, hsa-miR-1976, hsa-miR-1244, hsa-miR-6752-3p, hsa-miR-218-5p, hsa-miR-15a-5p, hsa-miR-125b-2-3p, hsa-miR-519b-3p, hsa-miR-6868-3p, hsa-miR-154-5p, hsa-miR-4503, hsa-miR-6869-5p, hsa-miR-6803-5p, hsa-miR-143-5p, hsa-miR-99b-3p, hsa-miR-302d-3p, hsa-miR-30e-3p, hsa-miR-6501-5p, hsa-miR-302e, hsa-miR-3157-3p, hsa-miR-485-5p,
hsa-miR-25-3p, hsa-miR-7110-5p, hsa-miR-6866-3p, hsa-miR-10a-5p, hsa-miR-301a-3p, hsa-miR-548e-5p, hsa-miR-30a-3p, hsa-miR-3148, hsa-miR-4289, hsa-miR-302a-3p, hsa-miR-4731-3p
